Kinase: INSR (insulin receptor)
Organism: Homo sapiens
Source: KEA3, PhosphoSitePlus 2021 library
Content: substrates from PhosphoSitePlus

Substrates (14):
PHB1, ARHGAP5, IRS1, PPP2CA, CCDC88C, NFKBIA, BLVRA, INSR, PTPN6, PTEN, GAB1, DOK1, PIK3R3, PIK3R1
